Organism: Homo sapiens
Source: miEAA, miRTarBase mature

microRNAs (60):
hsa-let-7a-2-3p hsa-let-7c-3p hsa-let-7g-3p hsa-miR-1273h-5p hsa-miR-1288-5p hsa-miR-139-5p hsa-miR-149-3p hsa-miR-1827 hsa-miR-1910-3p hsa-miR-2467-3p hsa-miR-30b-3p hsa-miR-30c-1-3p hsa-miR-30c-2-3p hsa-miR-3122 hsa-miR-3192-5p hsa-miR-335-5p hsa-miR-3612 hsa-miR-3614-5p hsa-miR-3618 hsa-miR-3689a-3p hsa-miR-3689b-3p hsa-miR-3689c hsa-miR-377-5p hsa-miR-383-3p hsa-miR-3913-5p
hsa-miR-4257 hsa-miR-4282 hsa-miR-450a-1-3p hsa-miR-455-3p hsa-miR-4728-5p hsa-miR-4756-3p hsa-miR-4761-5p hsa-miR-490-3p hsa-miR-493-5p hsa-miR-5186 hsa-miR-541-3p hsa-miR-592 hsa-miR-6086 hsa-miR-6499-3p hsa-miR-650 hsa-miR-6500-3p hsa-miR-6511a-5p hsa-miR-6513-5p hsa-miR-6516-5p hsa-miR-654-5p hsa-miR-6721-5p hsa-miR-6731-5p hsa-miR-6779-5p hsa-miR-6780a-5p hsa-miR-6785-5p
hsa-miR-6788-5p hsa-miR-6799-5p hsa-miR-6871-5p hsa-miR-6878-5p hsa-miR-6883-5p hsa-miR-7106-5p hsa-miR-7851-3p hsa-miR-7977 hsa-miR-8085 hsa-miR-887-5p

microRNA set: TMPRSS12
